Transcription factor: twi (twist)
Species: Drosophila melanogaster
Database: TFLink, small-scale evidence

Targets (7):
- Him (Holes in muscle): chromatin immunoprecipitation assay,electrophoretic mobility shift assay [GTRD,REDfly]; PMID 20965965, 27924024, 25704510
- Mef2 (Myocyte enhancer factor 2): chromatin immunoprecipitation assay,electrophoretic mobility shift assay [GTRD,REDfly]; PMID 9450935, 27924024, 20965965
- rho (rhomboid): DNase I footprinting,inferred by curator [ORegAnno,REDfly]; PMID 20965965, 1325394, 26578589
- sim (single-minded): DNase I footprinting,chromatin immunoprecipitation assay,inferred by curator [GTRD,ORegAnno,REDfly]; PMID 20965965, 27924024, 26578589, 9840810
- sna (snail): DNase I footprinting,chromatin immunoprecipitation assay,inferred by curator [GTRD,ORegAnno,REDfly]; PMID 20965965, 26578589, 27924024, 1644293
- tin (tinman): DNase I footprinting,chromatin immunoprecipitation assay,inferred by curator [GTRD,ORegAnno,REDfly]; PMID 9362473, 9211899, 26578589, 20965965, 27924024
- Ubx (Ultrabithorax): DNase I footprinting,chromatin immunoprecipitation assay,inferred by curator [GTRD,ORegAnno,REDfly]; PMID 26578589, 20965965, 27924024, 8404855, 8601485
